bleb assembly
Dictyostelium discoideum, Gene Ontology annotations

The assembly of a bleb, a cell extension caused by localized decoupling of the cytoskeleton from the plasma membrane and characterized by rapid formation, rounded shape, and scarcity of organelles within the protrusion. Plasma membrane blebbing occurs during apoptosis and other cellular processes, including cell locomotion, cell division, and as a result of physical or chemical stresses.

Identifier: GO:0032060
Synonyms: cell blebbing; plasma membrane bleb assembly; plasma membrane blebbing
Parent terms: is a plasma membrane bounded cell projection assembly
Aspect: biological process
Evidence codes: IEA electronic annotation; IGI genetic interaction; IMP mutant phenotype

Genes annotated directly (19):
- paxB (hypothetical protein): acts upstream of or within, IMP PMID:41922954
- ctxB (cortexillin II): acts upstream of or within, IGI with ctxA PMID:26317626 | involved in, IEA
- gbpD (RasGEF domain-containing protein): acts upstream of or within, IGI with gbpC PMID:26317626
- iplA (Ca2+ channel): acts upstream of or within, IMP PMID:26317626
- limB (LIM-type zinc finger-containing protein): acts upstream of or within, IMP PMID:26317626
- arpB (actin related protein 2): acts upstream of or within, IMP PMID:16624291
- wasA (Wiscott-Aldrich syndrome protein): acts upstream of or within, IGI with scrA PMID:29191847
- gefB (Ras guanine nucleotide exchange factor): acts upstream of or within, IMP PMID:26317626
- pkbA (AKT family protein kinase): acts upstream of or within, IMP PMID:26317626 | involved in, IEA
- ctxA (actin binding protein): acts upstream of or within, IGI with ctxB PMID:26317626 | involved in, IEA
- pikB (phosphatidylinositol-4,5-diphosphate 3-kinase): acts upstream of or within, IGI with pikA, pikC, pikG, pikF PMID:26317626 | involved in, IEA
- mhcA (myosin II heavy chain): acts upstream of or within, IMP PMID:16624291; IMP PMID:16926192; IMP PMID:26317626
- pten (3-phosphatidylinositol 3-phosphatase): acts upstream of or within, IMP PMID:26317626
- scrA (hypothetical protein): acts upstream of or within, IMP PMID:26317626; IGI with wasA PMID:29191847
- pikC (phosphatidylinositol-4,5-diphosphate 3-kinase): acts upstream of or within, IGI with pikA, pikB, pikG, pikF PMID:26317626 | involved in, IEA
- pikA (phosphatidylinositol-4,5-diphosphate 3-kinase): acts upstream of or within, IGI with pikB, pikC, pikG, pikF PMID:26317626 | involved in, IEA
- lvsA (BEACH domain-containing protein): acts upstream of or within, IMP PMID:26317626
- pkgB (SGK family protein kinase): acts upstream of or within, IMP PMID:26317626 | involved in, IEA
- gbpC (DEP domain-containing protein): acts upstream of or within, IGI with gbpD PMID:26317626
